Disease: pica disease
Species: Rattus norvegicus
Database: Rat Genome Database disease ontology annotations
Description: An eating disorder that is characterized by an appetite for non-nutritive substances or food ingredients.
Identifier: DOID:12128
Synonyms: allotriophagy; geophagia; pica
Parent terms: is a eating disorder; is a Digestive Signs and Symptoms
Evidence codes: ISO sequence orthology

Genes annotated directly (10):
- Taf1 (TATA-box binding protein associated factor 1): ISO from ClinVar
- Deaf1 (DEAF1 transcription factor): ISO from ClinVar PMID:25741868
- Rock1 (Rho-associated coiled-coil containing protein kinase 1): ISO from ClinVar PMID:25741868
- Hivep2 (HIVEP zinc finger 2): ISO from ClinVar PMID:28492532
- Wdr26 (WD repeat domain 26): ISO from ClinVar PMID:25741868
- Nexmif (neurite extension and migration factor): ISO from ClinVar PMID:25741868
- Kmt2a (lysine methyltransferase 2A): ISO from ClinVar
- Arid1a (AT-rich interaction domain 1A): ISO from ClinVar
- Mbd5 (methyl-CpG binding domain protein 5): ISO from ClinVar PMID:25741868
- H3f3b (H3.3 histone B): ISO from ClinVar PMID:33268356
